Organism: Homo sapiens
Source: MSigDB 2026.2.Hs, GO biological process

Members (75):
BCL10 BTRC CARD11 CBL CBLB CCR7 CD160 CD19 CD22 CD226 CD274 CD28 CD300A CD5 CD72 CD80 CD81 CD86 CEACAM1 CSK CTLA4 DGKZ DUSP22 DUSP3 EZR
FCGR2B FCMR FCRL3 FGL1 FOXP1 FYN GBP1 GCSAM GCSAML GPS2 IKBKG ITPRIPL1 KCNN4 LAG3 LAPTM5 LCK LGALS3 LILRB4 LPXN LYN MIR18A MIR19A MIR34A NCK1 NECTIN2
NFAM1 PDCD1 PDCD1LG2 PHPT1 PRKCH PRKD2 PRNP PTPN11 PTPN2 PTPN22 PTPN6 PTPRC PTPRJ PVRIG RAB29 RC3H1 SH2D1A SLA2 STAP1 TAOK3 TESPA1 THY1 TRAT1 UBASH3A UBR2

Gene set: GOBP_REGULATION_OF_ANTIGEN_RECEPTOR_MEDIATED_SIGNALING_PATHWAY
regulation of antigen receptor-mediated signaling pathway
Exact source: GO:0050854
